Alveolar type 2-like cell, Lung, Lung adenocarcinoma
Homo sapiens, CellMarker 2.0

Papers: Deciphering cell lineage specification of human lung adenocarcinoma with single-cell RNA sequencing. Nature communications 2021 (PMID 34764257)
Tissue: Lung
Condition: Lung adenocarcinoma

Marker genes (2):
- MDK (midkine): experiment (PMID 34764257)
- SFTPB (surfactant protein B): experiment (PMID 34764257)
